# High Cardiac Output

Organism: Rattus norvegicus
Source: Rat Genome Database disease ontology annotations
Evidence codes: ISO sequence orthology

A state of elevated cardiac output due to conditions of either increased hemodynamic demand or reduced cardiac oxygen output. These conditions may include ANEMIA; ARTERIOVENOUS FISTULA; THYROTOXICOSIS; PREGNANCY; EXERCISE; FEVER; and HYPOXIA. In time, compensatory changes of the heart can lead to pathological form of high cardiac output and eventual HEART FAILURE.

Genes annotated directly (1):
- Nppb (natriuretic peptide B): ISO from CTD PMID:20339970

Identifier: DOID:9002097
Synonyms: High Cardiac Outputs
Parent terms: is a heart disease; is a Signs and Symptoms
